beta-1 adrenergic receptor binding
Macaca mulatta, Gene Ontology annotations

Binding to a beta-1 adrenergic receptor.

Identifier: GO:0031697
Parent terms: is a adrenergic receptor binding
Aspect: molecular function
Evidence codes: IEA electronic annotation; ISS sequence or structural similarity

Genes annotated directly (2):
- RAPGEF2 (Rap guanine nucleotide exchange factor 2): enables, IEA
- MAGI2 (membrane associated guanylate kinase, WW and PDZ domain containing 2): enables, IEA; ISS
